# Glucocorticoid deficiency familial

Organism: Homo sapiens
Source: Enrichr library Rare Diseases AutoRIF Gene Lists
Set type: genes associated with a disease
Resource: https://amp.pharm.mssm.edu/geneshot/

Genes (205):
CDKN1C, CD28, PRC1, GRIP1, TXNRD2, SECISBP2, SLC9A3, SRC, SCNN1B, PRKDC, MRAP2, RELA, ARHGEF1, PITX1, AKT3, LCAT, ACD, CXCR1, FGD2, NR3C1, TNFSF18, CCR2, NR3C2, GLA, CCL3,
HTT, ICAM1, CRH, SFTPC, GH1, AKT2, MCM4, HLA-DRB1, POR, HSD11B1, PDK1, NEDD4, NRIP1, AIRE, CYP19A1, CYP17A1, PAX7, FH, SAMD9, TF, CRHR1, CASP1, PROP1, UCN, EBP,
GK, NNT, ACBD3, PRF1, CAD, TSC1, IL10, FOXP3, MC1R, NFATC2, RING1, WNK1, CREB3, RBM28, BBC3, RHOA, ATR, STAT3, NFATC3, STAR, CD14, C5, SERPINA6, SEPSECS, CD36,
TGFB1, LPL, NPHS2, TXK, ANXA1, TRH, AXL, BCL2, HP, ITCH, GLI1, SELENOO, LCK, AKT1, CYB5A, RICTOR, GHRH, CAPS2, HSD11B2, GATA4, FOXO3, CYP26A1, CTNNB1, PRL, GAN,
ZAP70, PITX2, CTLA4, MC2R, RASD1, TNFRSF18, BCL2L11, ATM, C2, SGK1, POMC, PTH, WNK4, APOE, HSD17B2, EGFR, BAX, APOB, CDC42, POLE, MVK, GPX4, TNFRSF11B, FGF23, FAS,
NR5A1, PIP, STUB1, ITK, MCM2, BMF, H6PD, SGK3, CYP11A1, TRIM63, IGF1R, GSK3B, CYP11B1, MTOR, SLC9A2, SF1, CYP11B2, CRTC2, ACE, NR0B1, IL1RAPL1, TSHR, PDPK1, SLC12A3, CORT,
TYRO3, C3, TEC, PMAIP1, RPL11, ANG, DMD, CYP26B1, AKAP13, AVP, CD4, MYC, LTK, PDCD6, MERTK, MC4R, LDLR, AAAS, FHL2, MC5R, AGT, IL17F, RHO, SCNN1G, NOS2,
SGPL1, JAK1, WNT4, TLR2, ABCB11, TRAF5, MC3R, NLRP3, TXNRD1, TNF, CYP21A2, IGF1, SELENON, APC, TSC2, SLC34A1, FGD1, MRAP, PCNA, IL17C, CAPS, CFP, CCL5, IGHD, AGA,
TG, CGA, LIF, HSD3B2, NFKBIA
